microRNA set: ionotropic glutamate receptor binding (GO:0035255)
Species: Homo sapiens
Database: miEAA, GO Annotations indirect mature

microRNAs (245):
hsa-let-7b-5p, hsa-let-7e-5p, hsa-miR-1-3p, hsa-miR-100-5p, hsa-miR-103a-3p, hsa-miR-106a-5p, hsa-miR-106b-5p, hsa-miR-10a-5p, hsa-miR-1229-3p, hsa-miR-1249-5p, hsa-miR-1252-3p, hsa-miR-125a-3p, hsa-miR-1270, hsa-miR-128-1-5p, hsa-miR-128-2-5p, hsa-miR-1286, hsa-miR-1298-5p, hsa-miR-1299, hsa-miR-1301-5p, hsa-miR-1307-3p, hsa-miR-1343-5p, hsa-miR-136-5p, hsa-miR-140-3p, hsa-miR-142-3p, hsa-miR-143-5p,
hsa-miR-146a-5p, hsa-miR-146b-5p, hsa-miR-1470, hsa-miR-155-5p, hsa-miR-16-5p, hsa-miR-17-5p, hsa-miR-188-3p, hsa-miR-18a-3p, hsa-miR-18a-5p, hsa-miR-18b-5p, hsa-miR-1914-3p, hsa-miR-1915-5p, hsa-miR-192-5p, hsa-miR-193b-3p, hsa-miR-194-3p, hsa-miR-199a-3p, hsa-miR-199b-3p, hsa-miR-203a-3p, hsa-miR-205-5p, hsa-miR-20a-5p, hsa-miR-20b-5p, hsa-miR-21-5p, hsa-miR-212-5p, hsa-miR-215-5p, hsa-miR-218-5p,
hsa-miR-219b-5p, hsa-miR-223-5p, hsa-miR-224-3p, hsa-miR-2276-5p, hsa-miR-2278, hsa-miR-24-3p, hsa-miR-26a-1-3p, hsa-miR-26a-2-3p, hsa-miR-26b-5p, hsa-miR-297, hsa-miR-299-3p, hsa-miR-3127-3p, hsa-miR-3129-5p, hsa-miR-3150a-3p, hsa-miR-3161, hsa-miR-3163, hsa-miR-3175, hsa-miR-3183, hsa-miR-3184-5p, hsa-miR-3190-3p, hsa-miR-32-5p, hsa-miR-320a-3p, hsa-miR-320b, hsa-miR-324-3p, hsa-miR-331-3p,
hsa-miR-335-5p, hsa-miR-340-5p, hsa-miR-342-3p, hsa-miR-34a-5p, hsa-miR-34c-5p, hsa-miR-3613-3p, hsa-miR-3622b-5p, hsa-miR-3646, hsa-miR-3659, hsa-miR-3662, hsa-miR-3664-3p, hsa-miR-3665, hsa-miR-3680-5p, hsa-miR-3688-5p, hsa-miR-3689d, hsa-miR-375-3p, hsa-miR-376a-3p, hsa-miR-376b-3p, hsa-miR-377-5p, hsa-miR-379-3p, hsa-miR-380-3p, hsa-miR-382-5p, hsa-miR-3924, hsa-miR-3925-5p, hsa-miR-3928-3p,
hsa-miR-3938, hsa-miR-3978, hsa-miR-411-3p, hsa-miR-423-5p, hsa-miR-424-3p, hsa-miR-425-3p, hsa-miR-4274, hsa-miR-4280, hsa-miR-4284, hsa-miR-4287, hsa-miR-432-3p, hsa-miR-432-5p, hsa-miR-4433a-3p, hsa-miR-4433a-5p, hsa-miR-4433b-5p, hsa-miR-4469, hsa-miR-4480, hsa-miR-4491, hsa-miR-4493, hsa-miR-4494, hsa-miR-4495, hsa-miR-449a, hsa-miR-449b-3p, hsa-miR-449b-5p, hsa-miR-4519,
hsa-miR-4540, hsa-miR-4642, hsa-miR-4646-3p, hsa-miR-4657, hsa-miR-4658, hsa-miR-4667-3p, hsa-miR-4668-5p, hsa-miR-4683, hsa-miR-4685-3p, hsa-miR-4708-5p, hsa-miR-4712-3p, hsa-miR-4722-5p, hsa-miR-4723-3p, hsa-miR-4735-3p, hsa-miR-4743-5p, hsa-miR-4747-5p, hsa-miR-4753-5p, hsa-miR-4755-3p, hsa-miR-4768-3p, hsa-miR-4778-3p, hsa-miR-4779, hsa-miR-4782-5p, hsa-miR-4786-5p, hsa-miR-4793-5p, hsa-miR-4796-3p,
hsa-miR-484, hsa-miR-491-5p, hsa-miR-497-3p, hsa-miR-499b-5p, hsa-miR-502-5p, hsa-miR-506-5p, hsa-miR-5087, hsa-miR-5093, hsa-miR-516b-5p, hsa-miR-5193, hsa-miR-5194, hsa-miR-5196-3p, hsa-miR-5196-5p, hsa-miR-519a-3p, hsa-miR-519b-3p, hsa-miR-519c-3p, hsa-miR-519d-3p, hsa-miR-522-3p, hsa-miR-526b-3p, hsa-miR-526b-5p, hsa-miR-532-3p, hsa-miR-548ad-3p, hsa-miR-548au-3p, hsa-miR-548az-5p, hsa-miR-548e-5p,
hsa-miR-548t-5p, hsa-miR-552-3p, hsa-miR-567, hsa-miR-5692a, hsa-miR-5693, hsa-miR-5706, hsa-miR-574-5p, hsa-miR-599, hsa-miR-6073, hsa-miR-6128, hsa-miR-6134, hsa-miR-615-3p, hsa-miR-620, hsa-miR-646, hsa-miR-6502-5p, hsa-miR-6731-3p, hsa-miR-6731-5p, hsa-miR-6734-5p, hsa-miR-6738-5p, hsa-miR-6741-3p, hsa-miR-6749-3p, hsa-miR-6755-5p, hsa-miR-6756-3p, hsa-miR-6763-5p, hsa-miR-6769b-3p,
hsa-miR-6771-5p, hsa-miR-6777-5p, hsa-miR-6781-5p, hsa-miR-6786-3p, hsa-miR-6790-5p, hsa-miR-6795-3p, hsa-miR-6797-5p, hsa-miR-6804-5p, hsa-miR-6825-5p, hsa-miR-6826-3p, hsa-miR-6838-3p, hsa-miR-6841-3p, hsa-miR-6847-3p, hsa-miR-6851-5p, hsa-miR-6867-3p, hsa-miR-6875-3p, hsa-miR-6887-3p, hsa-miR-6889-5p, hsa-miR-6892-3p, hsa-miR-7-5p, hsa-miR-7106-5p, hsa-miR-7110-3p, hsa-miR-7113-3p, hsa-miR-7153-5p, hsa-miR-7160-3p,
hsa-miR-7161-3p, hsa-miR-766-5p, hsa-miR-769-5p, hsa-miR-7847-3p, hsa-miR-8069, hsa-miR-8075, hsa-miR-8085, hsa-miR-873-5p, hsa-miR-875-3p, hsa-miR-877-3p, hsa-miR-877-5p, hsa-miR-888-3p, hsa-miR-891a-3p, hsa-miR-892c-5p, hsa-miR-92a-2-5p, hsa-miR-92a-3p, hsa-miR-92b-3p, hsa-miR-93-5p, hsa-miR-939-5p, hsa-miR-9500
